Organism: Homo sapiens
Source: Harmonizome dataset PFOCR Pathway Figure Associations 2024
Set type: pathway
Association: protein-pathway associations extracted from figures in published literature
Measurement: association by literature curation

Genes (11):
- BID (BH3 interacting domain death agonist)
- CASP3 (caspase 3)
- FAS (Fas cell surface death receptor)
- HLA-B (major histocompatibility complex, class I, B)
- HLA-C (major histocompatibility complex, class I, C)
- HLA-E (major histocompatibility complex, class I, E)
- IMPACT (impact RWD domain protein)
- LAT (linker for activation of T cells)
- SHE (Src homology 2 domain containing E)
- SYK (spleen associated tyrosine kinase)
- ZAP70 (zeta chain of T cell receptor associated protein kinase 70)

Gene list: PMC2976339__F5
Gene expression within cluster MCL2 is enriched in genes affecting NK cell-mediated cytotoxicity (Pathway Figure Optical Character Recognition, )
Study: PMC2976339
Link: https://pfocr.wikipathways.org/figures/PMC2976339__F5.html
